Disease: lacrimoauriculodentodigital syndrome 2
Species: Homo sapiens
Database: GenCC gene-disease validity submissions
Identifier: MONDO:0859577

Genes (1):
- FGFR3 (fibroblast growth factor receptor 3): definitive (autosomal dominant, G2P) PMID:16501574 PMID:28483234
